Organism: Homo sapiens
Source: Enrichr library ARCHS4 TFs Coexp
Set type: genes whose expression correlates most with the named gene across public RNA-seq samples
Resource: http://amp.pharm.mssm.edu/archs4

Genes (299):
AC013399.3, ACIN1, ADAR, AEN, AHCTF1, AKT1S1, AMBRA1, ANAPC2, ANKHD1-EIF4EBP3, ANKRD11, ANKRD52, ARGLU1, ARHGAP35, ARHGDIA, ARHGEF11, ARHGEF2, ASXL2, ATF4, ATP13A1, ATP6AP1, ATXN1L, ATXN2L, BAZ2A, BCL9L, BCOR,
BLTP2, CAPN15, CARD17P, CARM1, CASS4, CBX1P3, CCAR2, CCDC137, CCDC57, CCDC85C, CCDC9B, CDK12, CDK13, CEP164, CHD2, CHD8, CHERP, CIC, CICP14, CLASRP, CLPB, CLUH, CMTR1, CNOT1, CNOT3,
CPSF7, CRAMP1, CREBBP, CRY2, DDX39B, DHX34, DHX37, DHX38, DHX9, DIDO1, DNM2, DOT1L, DVL3, EDC4, EEIG1, EIF3A, EIF3B, EIF4G1, EME2, EP300, ERF, ERGIC1, EWSR1, F8A3, FAF2,
FAHD1, FARP2, FBRS, FOXC1, FUS, GAK, GATAD2A, GBF1, GCN1, GEMIN4, GGA3, GLYR1, GMEB2, GRINA, GTF3C1, GTPBP1, H2AX, HASPIN, HCFC1, HCRTR1, HMGXB3, HNRNPL, HNRNPUL1, HOMER1, HTT,
HUWE1, HYOU1, IER5, ILF3, INCENP, INPPL1, INTS1, IRS4, KARS1, KDM2A, KDM5C, KDM6B, KHSRP, KLF7, KLHL15, KLHL21, KMT2B, KMT2D, KRIT1, LARP1, LENG1, LETM1P2, LMNB2, MAML1, MDC1,
MED12, MED13, MED26, MEPCE, MKI67, MKNK2, MOGS, MRPL54, MTF1, MTIF3, MTOR, MYBBP1A, MYO9B, MYPOP, NACC1, NCLN, NCOA5, NCOR2, NDOR1, NFAT5, NFKB2, NOMO3, NOP14, NOP2, NOP9,
NSD1, NUAK1, NUFIP2, NUMA1, NUP153, NUP188, NXF1, OR7E126P, OR7E46P, OTUD5, PATL1, PCF11, PCNX3, PCYT1A, PDCD11, PDPK1, PHF12, PIP5K1A, PLAGL2, PMPCB, POLE, POLR1A, POLR2A, POM121, POM121C,
PPAN-P2RY11, PPP1R15B, PPRC1, PRMT2IP, PRPF19, PRPF8, PRRC2A, PRRC2B, PSME3, PTBP1, PTPN23, PYGO2, RAB35, RABL6, RAI1, RBM14, RBM15, RBMS1P1, RC3H1, REXO1, RFWD3, RNF40, RP11-10G12.1, RP11-315D13.1, RP11-90H3.2,
RP11-972K6.1, RPL15P1, RPL23AP17, RPL4, RPRD2, RPS26P6, RPS26P8, RPS7P13, RPTOR, RRP1, SCAF1, SCAF4, SEC14L1P1, SEC16A, SENP3, SESN2, SETD1A, SETD1B, SETD5, SF1, SF3A1, SF3B2, SF3B3, SLC25A10, SLC35H1,
SLC66A2, SLC7A1, SLC9A1, SLFNL1, SMCR8, SMG7, SMPD4, SNAPC4, SP1, SPATA20, SPECC1L, SPEN, SRCAP, SRF, SRRM2, SRRT, STK10, STK35, SUPT5H, SUPT6H, SYMPK, SYVN1, SZRD1, TAF15, TAOK2,
TET3, TICAM1, TICRR, TLE3, TMEM63B, TNFRSF10B, TNPO2, TOB2, TRAF1, TRAF3, TRAF4, TRAPPC10, TRIB1, TRIM11, TRIM25, TRIM28, TRRAP, U2AF2, UBAP2L, UBE2I, UBR4, UBR5, UBTF, UPF1, URB1,
URB2, USP36, VAV1, VPS4A, WASH5P, WDR6, WNK1, WWP2, XAB2, ZBED6, ZBTB40, ZC3H12A, ZDHHC5, ZFYVE26, ZNF142, ZNF217, ZNF282, ZNF318, ZNF592, ZNF598, ZNF609, ZNF646, ZNF687, ZNF703

Gene list: PPP1R10 human tf ARCHS4 coexpression
